Organism: Homo sapiens
Source: Enrichr library Rummagene kinases
Set type: gene sets mined from supplementary tables of open-access papers
Resource: https://rummagene.com/

Genes (1256):
AAK1, AAR2, ABCB10, ABCC4, ABCF1, ABL2, ABLIM1, ACAA1, ACACB, ACADM, ACO2, ACTR3, ACVR1, ADAR, ADCY3, ADD1, ADGRE2, ADGRE5, ADIPOR1, ADPGK, ADRM1, AFTPH, AGA, AGL, AGTRAP,
AHCYL1, AHI1, AKAP17A, AKAP17BP, AKAP8L, AKIRIN1, AKNA, AKR1B1, ALDH5A1, ALDH9A1, ALDOA, ALG5, AMBRA1, AMMECR1L, ANAPC5, ANK3, ANKHD1, ANKHD1-EIF4EBP3, ANKRD11, ANO10, ANP32A, ANP32CP, ANTXR2, AP2S1, AP3B1,
AP3D1, AP5B1, APEX1, APH1A, ARCN1, ARF1, ARF3, ARF5, ARFGEF1, ARFGEF2, ARHGAP21, ARHGAP30, ARHGAP4, ARHGAP45, ARHGEF1, ARID4B, ARL16, ARL6IP5, ARMC1, ARMCX6, ARPC1B, ARPC3, ARPP19, ARRB2, ARRDC1,
ASB13, ASB8, ASCC3, ASNS, ATAD1, ATF4, ATF5, ATG14, ATMIN, ATP11B, ATP1A1, ATP2B1, ATP5F1D, ATP5MC2, ATP6V0E1, ATP6V1F, ATP6V1G1, ATP8B2, ATPAF1, ATRAID, ATRIP, ATXN7L3, AUP1, AUTS2, B4GALT2,
B4GAT1, BABAM1, BANF1, BBOF1, BBS7, BCAT2, BCCIP, BCL2, BCL7B, BCLAF1, BIRC2, BIRC3, BIRC6, BLMH, BLTP2, BMAL1, BMPR1A, BMS1, BNIP1, BNIP3L, BRD10, BRD3, BRD4, BRD7, BRI3,
BRK1, BTAF1, BUD31, C2CD5, CALB2, CAMK1D, CAMK4, CAMLG, CANX, CAPNS1, CAPZA1, CARD19, CASC3, CASP6, CAT, CBX1, CCDC12, CCDC47, CCDC85C, CCDC88C, CCDC90B, CCDC91, CCL5, CCZ1, CCZ1B,
CD37, CD53, CD99L2, CDC42, CDC50A, CDC5L, CDIPT, CDK11A, CDK11B, CDK5RAP3, CELA1, CENPL, CEP135, CEPT1, CERKL, CFAP36, CFLAR, CGGBP1, CHCHD3, CHD3, CHD4, CHERP, CHM, CHMP2A, CHMP5,
CHPF2, CHST2, CIAO1, CIRSR, CISD2, CLCN6, CLDN14, CLIC1, CLIP1, CLN3, CLN8, CLPTM1L, CLTB, CLTC, CLUH, CMPK1, CMTR1, CNGB1, CNIH1, CNIH4, CNOT11, CNOT8, CNST, COA6, COG3,
COIL, COLGALT1, COMMD2, COMMD9, COPA, COPE, COPG1, COPS2, CORO2A, COX10, COX5B, COX6A1, CPNE8, CPOX, CPSF4, CREBBP, CREBL2, CROT, CRY1, CSAD, CSDE1, CSNK1D, CSNK1G1, CSNK1G2, CSNK1G3,
CSNK2B, CTCF, CTDNEP1, CTDSP1, CTNNBL1, CTSA, CTSD, CYB561D2, CYBA, CYBC1, CYLD, CYP4F3, CYP4V2, CYP51A1, CYTIP, DAAM1, DAZAP1, DBNL, DBP, DBR1, DBT, DCAF11, DCAF12, DCAF13, DCTN5,
DDHD2, DDIT3, DDOST, DDT, DDTL, DDX1, DDX19A, DDX23, DDX39A, DDX41, DDX47, DELE1, DENND4A, DENR, DEXI, DFFA, DHPS, DHX30, DHX38, DIABLO, DIAPH1, DICER1, DMXL1, DNAJB12, DNAJC4,
DNTTIP2, DPAGT1, DPP7, DR1, DROSHA, DUSP22, DXO, DYNC1H1, DYNLRB1, E2F3, EAF1, ECH1, ECHDC1, EDEM3, EDF1, EEF1AKMT3, EEF1B2, EEF1D, EEF2, EEIG1, EHBP1L1, EHD4, EID1, EIF1AD, EIF2B1,
EIF2B3, EIF2B5, EIF3A, EIF3B, EIF3D, EIF3E, EIF3G, EIF3H, EIF3L, EIF4A1, EIF4A2, EIF4E, EIF4G1, EIF4H, EIF5, EIF5B, ELAC2, ELK1, ELOVL5, ELOVL6, EMC1, EMC3, EMC4, EMP3, ENDOG,
ENTPD4, EP300, EPB41L2, EPM2A, ERCC1, ERGIC3, ERI1, ETF1, ETS1, EVA1B, EVI2A, EXOC4, EXOSC10, EXOSC6, EXT1, F2, F8A1, F8A2, F8A3, FADD, FAM107B, FAM13B, FAM174C, FAM241A, FAM53B,
FASTK, FBL, FBXL12, FBXL6, FBXO32, FBXO46, FBXO7, FBXW7, FCGBP, FCHSD1, FCRL3, FCRL5, FEM1A, FERMT3, FGFR1OP2, FIP1L1, FKBP2, FLI1, FMC1, FMC1-LUC7L2, FOXN2, FRMD8, FRMD8P1, FRYL, FXR1,
FXYD5, FYN, FYTTD1, FZR1, G3BP1, GANAB, GAR1, GATA3, GCC1, GCC2, GCDH, GCLC, GCN1, GFOD2, GFPT1, GID4, GIMAP7, GIMAP8, GLA, GLE1, GLS, GMEB1, GMFG, GMIP, GMPPA,
GNA13, GNAI2, GNAS, GNB2, GNG5, GNG5B, GNPNAT1, GOLGA1, GOPC, GPAA1, GPANK1, GPBP1L1, GPR108, GPR65, GPS1, GPS2, GPSM3, GRAP, GRAPL, GRB2, GSKIP, GSTP1, GTF2F2, GTF3C1, GTPBP8,
GTSF1, HARS2, HBP1, HDAC4, HDHD2, HIGD1A, HIKESHI, HIPK2, HIVEP2, HK2, HMBOX1, HMGB1, HMGB2, HMGCS1, HMGN1, HNRNPK, HNRNPL, HNRNPLL, HNRNPM, HNRNPU, HNRNPUL1, HNRNPUL2, HPCAL1, HS1BP3, HSCB,
HSF2, HSPE1, IBTK, ICOS, ID2, IDH3G, IFIH1, IFT57, IGIP, ILF3, IMP3, IMP4, ING4, INO80E, INPP4B, INPP5D, INTS10, INTS11, INTS8, IQSEC1, IRF2BPL, ITGA6, ITM2A, JUN, JUND,
KANSL1, KARS1, KAT5, KBTBD2, KCNIP3, KCNN4, KCTD10, KCTD18, KDM3B, KDSR, KIF13B, KIF1C, KIF3B, KIR2DL1, KIR2DL2, KIR2DL3, KIR2DL4, KIR2DL5A, KIR2DL5B, KIR2DP1, KIR2DS1, KIR2DS2, KIR2DS3, KIR2DS4, KIR2DS5,
KIR3DL1, KIR3DL2, KIR3DL3, KIR3DP1, KIR3DS1, KIZ, KLC1, KLHL22, KLHL3, KLHL5, KLHL7, KLRG1, KMT2C, KPNA1, KPNA2, KPNA6, KPNB1, KTI12, LARP1B, LARP4, LARP7, LBH, LDHB, LEMD3, LEPROT,
LGALS3, LHFPL6, LIMS1, LLGL1, LMAN1, LMNTD2, LMO4, LRPAP1, LRRC56, LRRC58, LRRC8D, LRRN3, LSM14A, LSM5, LSM6, LTA, LTB, LUC7L3, LY96, LYRM1, LYRM2, LYRM7, LZTS2, M6PR, MACROH2A1,
MAD2L1BP, MADD, MAF1, MAFG, MAGED1, MAN2B1, MAP10, MAP2K2, MAP2K7, MAP3K1, MAP3K7, MAP4K5, MAPKAPK2, MAPKAPK5, MAPKBP1, MAPRE1, MARK2, MAZ, MB21D2, MBNL2, MBP, MCRIP1, MCRIP2, MED1, MED13L,
MED15, MED24, MED8, METTL17, MFGE8, MFSD11, MGAT4B, MGAT5, MICA, MICB, MICU1, MIEF1, MIER1, MIIP, MINAR2, MKRN1, MKRN4P, MLX, MMD, MMS19, MNDA, MOB1B, MOB3C, MPI, MPLKIP,
MPRIP, MPST, MRPL18, MRPL19, MRPL20, MRPL21, MRPL23, MRPL3, MRPL34, MRPL41, MRPL43, MRPL45, MRPL52, MRPS18B, MRPS27, MRPS30, MSL2, MSN, MTF2, MTFP1, MTHFD2, MTMR3, MTRF1, MTX1, MUC1,
MXI1, MYO1G, NAA10, NAA25, NAA30, NAA50, NABP1, NADK2, NCF4, NCK2, NCOA7, NCOR2, NDRG1, NDUFA10, NDUFA5, NDUFAF4, NDUFV1, NEDD9, NEK1, NELFA, NELFB, NELFCD, NFATC1, NFYC, NGDN,
NIPA1, NIPBL, NLK, NMD3, NME1-NME2, NME2, NME2P1, NMRAL1, NMT2, NOC4L, NOL8, NOL9, NOMO1, NOMO2, NOMO3, NONO, NOP14, NOP56, NPM3, NPRL2, NR1H2, NR3C1, NSD1, NSDHL, NSMAF,
NSUN6, NT5DC1, NUBP1, NUCLEOLIN, NUDT16L1, NUMA1, NUP153, NUP85, NUP98, NUTF2, NXPE2, NXT2, OFD1, OLFML2B, ORC2, ORC5, ORMDL1, OS9, OSBPL8, OSTC, OTUB1, OTULINL, OXA1L, OXR1, P4HB,
PABIR1, PABPC1, PABPC3, PABPC4, PAG1, PAGR1, PAIP1, PAK1IP1, PAK2, PAPSS1, PARL, PARN, PARP4, PARP9, PATE2, PBX2, PCBP2, PCED1B, PCGF6, PCM1, PCMT1, PCMTD1, PCP4, PDCD6, PDHA1,
PDK1, PDPK1, PDPK2P, PDSS2, PDXDC1, PDXDC2P, PELI1, PEPD, PERP, PFDN1, PFKM, PFN1, PGAM1, PGAM4, PGAP2, PGK1, PGRMC2, PHB2, PHKG2, PHRF1, PHYH, PIAS2, PIGH, PIGO, PIGS,
PIGT, PIH1D1, PIP4K2A, PKIA, PLCG1, PLCH2, PLCL2, PLD6, PLEKHF1, PLEKHF2, PLIN2, PM20D2, PMF1, PMF1-BGLAP, PNISR, PNPO, PNRC2, POC5, POLD4, POLR1E, POLR3F, POLR3GL, POM121, POM121B, POM121C,
POP7, PPCS, PPHLN1, PPM1B, PPP1CA, PPP1R11, PPP1R18, PPP1R21, PPP1R3F, PPP2R2B, PPP3CC, PREX1, PRKAR1A, PRKDC, PRKRA, PRPF19, PRPF31, PRPF8, PRPS2, PRRT3, PSMA2, PSMB3, PSMD13, PSMD4, PSMD5,
PSMG2, PTBP3, PTK7, PTMA, PTPN1, PTPN11, PTPN4, PTPRA, PTPRE, PTS, PURA, PUSL1, PWWP2B, PYHIN1, R3HDM1, RAB11A, RAB28, RAB33B, RAB35, RAB3GAP2, RAB40A, RAB40AL, RAB40B, RAB43, RAB4B,
RAB5B, RAB6A, RAB6B, RAB6C, RAB6D, RABGAP1L, RABGEF1, RABL6, RAD17, RAF1, RALA, RALY, RANBP1, RANBP2, RANBP9, RAP1B, RAP1BL, RASA1, RASA3, RASAL3, RASGRP1, RASSF1, RBBP4, RBBP6, RBM12,
RBM15, RBM25, RBM38, RBM39, RBM4, RBM5, RBM7, RBPJ, RDH11, RER1, RERE, RETREG2, RETREG3, RFLNB, RFX7, RGS17, RHBDF2, RIC8B, RMC1, RNASEH2B, RNASEK, RNF121, RNF125, RNF126, RNF40,
RNF5, RNGTT, RO60, ROCK1, RPIA, RPL13A, RPL24, RPL36A, RPL36AL, RPL5, RPL7L1, RPL9, RPRD1A, RPS15, RPS15A, RPS19BP1, RPS21, RPS3A, RPS6KB1, RPS6KB2, RPS9, RRAGB, RRM2B, RRN3, RRN3P2,
RSL24D1, RSRC2, RUNX1, RUVBL2, RWDD1, RWDD2A, RWDD4, S100A4, S100PBP, SACM1L, SACS, SAR1A, SCAMP1, SCAMP2, SCAND1, SCNM1, SCYL3, SDF4, SDR39U1, SEC14L1, SEC22A, SEC22C, SEC61G, SEPHS1, SERBP1,
SERINC3, SETD3, SETDB2, SETMAR, SF1, SF3B5, SFPQ, SFSWAP, SH3BGRL3, SH3TC1, SH3YL1, SHARPIN, SHISA3, SHISA5, SIGMAR1, SIPA1, SIRPB1, SIRPG, SIRT2, SKP2, SLAIN1, SLC12A2, SLC13A1, SLC25A32, SLC25A4,
SLC27A1, SLC30A7, SLC30A9, SLC35A1, SLC35A4, SLC35A5, SLC38A2, SLC39A4, SLC50A1, SLC71A1, SLC71A2, SLC75A1, SLC7A1, SLCO3A1, SLIRP, SLTM, SMAD7, SMAP2, SMARCA2, SMARCA5, SMARCC2, SMIM12, SMN1, SMN2, SMNDC1,
SNAP23, SNAPC4, SNRNP200, SNRNP35, SNRNP70, SNRPA, SNTB2, SNW1, SNX6, SOCS4, SOD2, SP140, SP140L, SP3, SP4, SPACDR, SPAG1, SPAG7, SPAST, SPATA13, SPPL2C, SPTLC1, SRP14, SRP72, SRPK2,
SRPRB, SRSF10, SRSF4, SSBP2, SSBP4, SSR2, ST13, ST13P4, ST13P5, STAG1, STAMBP, STARD3NL, STARD7, STAU1, STIM2, STIP1, STK11, STK36, STK38, STRN4, STX16, STX8, STYX, SUCLG2, SUCO,
SUGP2, SULT1A1, SULT1A2, SULT1A3, SULT1A4, SUMO1, SUMO2, SUOX, SURF4, SYF2, SYT11, SYTL2, TADA2A, TADA3, TAF15, TAF1D, TAF4B, TAF6, TAGLN2, TALDO1, TANK, TAOK3, TAPBP, TAS2R39, TATDN1,
TBC1D10A, TCEAL8, TCF25, TDG, TDP1, TEP1, THADA, THRA, TIMM10, TIPRL, TLE3, TLK1, TLR1, TM2D1, TM9SF3, TMBIM1, TMED4, TMED7, TMED7-TICAM2, TMEM106B, TMEM109, TMEM11, TMEM126B, TMEM135, TMEM147,
TMEM14B, TMEM14C, TMEM14DP, TMEM14EP, TMEM156, TMEM160, TMEM169, TMEM17, TMEM200A, TMEM208, TMEM263, TMEM39B, TMEM80, TMEM9B, TMUB2, TMX4, TNFAIP6, TNIP2, TOGARAM1, TOMM22, TOMM7, TOP3B, TOX4, TP53INP1, TPI1,
TPRG1L, TPRKB, TRA2B, TRABD, TRAK1, TRAK2, TRAPPC2, TRAPPC2L, TRAPPC3, TRAPPC6A, TRAPPC6B, TRIAP1, TRIM21, TRIM24, TRIM28, TRMT10B, TRMT1L, TRMT2A, TRMT2B, TRMU, TSC2, TSC22D2, TSEN15, TSEN34, TSLIG1,
TSLIG3A, TSN, TSPAN17, TTC27, TUBA1A, TUBA1C, TUBA4A, TUBB4B, TUBG1, TUBGCP2, UBA1, UBA52, UBAC2, UBASH3A, UBASH3B, UBE2D2, UBE2E1, UBE2J2, UBE2K, UBE2N, UBE2NL, UBE2Q2, UBE3A, UBE4A, UBE4B,
UBR3, UBR4, UBR5, UBXN4, UEVLD, UFM1, UGDH, UIMC1, UNC5CL, UQCC1, UQCRFS1, UQCRFS1P1, UQCRH, UQCRHL, USF2, USO1, USP21, UTP3, VDAC1, VIM, VMA21, VPS36, VPS37A, VPS37B, VPS50,
VRK3, VSIG1, VWA5A, WASF2, WDFY1, WDR20, WDR24, WDR37, WDR44, WDR81, WIPF1, WRAP73, WSB1, WSB2, WTAP, WWC1, WWP1, XAF1, XKR8, XPA, XPNPEP1, XPO4, XRCC6, XRN1, XRN2,
YBEY, YDJC, YEATS4, YIPF5, YJU2, YWHAG, YY1, ZAP70, ZBTB11, ZBTB2, ZBTB22, ZBTB43, ZBTB44, ZBTB49, ZC3H7A, ZC3H8, ZC3HAV1, ZCCHC8, ZDHHC23, ZDHHC5, ZFAND1, ZFAND3, ZFP91, ZGPAT, ZHX2,
ZMAT2, ZMAT3, ZMAT5, ZMYND8, ZNF107, ZNF143, ZNF146, ZNF148, ZNF207, ZNF208, ZNF23, ZNF280D, ZNF335, ZNF346, ZNF365, ZNF394, ZNF428, ZNF462, ZNF605, ZNF706, ZNF729, ZNF777, ZNF784, ZNF91, ZNF99,
ZSCAN2, ZSWIM1, ZSWIM8, ZXDC, ZZEF1, ZZZ3

Gene list: PMC8873581-Table 1.xlsx-DEG InR Vs IR-Gene Symbol INSR
Study: PMC8873581
